Organism: Homo sapiens
Source: Probes & Drugs

Targets (9):
- ALDH1A1 (aldehyde dehydrogenase 1 family member A1): biochemical pActivity 4.4
- FBXO3 (F-box protein 3): biochemical pActivity 5.65
- FFP: biochemical pActivity 4.65
- KMT2A (lysine methyltransferase 2A): biochemical pActivity 4.95
- LMNA (lamin A/C): biochemical pActivity 4.45
- MEN1 (menin 1): biochemical pActivity 4.95
- NPSR1 (neuropeptide S receptor 1): biochemical pActivity 4.6
- POLB (DNA polymerase beta): biochemical pActivity 4.5
- RORC (RAR related orphan receptor C): biochemical pActivity 4.45

Compound: PD227759
